Structure: tail dermatome
Species: Mus musculus
Database: Alliance of Genome Resources curated wild-type expression
Identifier: EMAPA:36389
Parent terms: is a dermatome; part of tail dermomyotome
Aspect: anatomical structure

Genes expressed here (2):
- Col1a1 (collagen, type I, alpha 1): (TS20, RNA in situ) PMID:8785585
- Col1a2 (collagen, type I, alpha 2): (TS21, RNA in situ) PMID:8785585; (TS20, RNA in situ) PMID:8785585
